Gene list: Pleurisy; pleural effusion
Species: Homo sapiens
Database: Enrichr library PheWeb 2019
Set type: genes mapped to variants associated with a trait
Resource: http://pheweb.sph.umich.edu/

Genes (20):
ADGRV1, CACNB2, CAMK1D, EML4, LAMP2, LINC02899, MAML2, MAN1A2, PMP22, PRDM8, PRKAG2, SERPINB5, SLC4A3, SLC5A11, SORBS2, ST18, TSPAN32, VPS4B, WNK1, ZNF683
